Gns
Mus musculus, miEAA, NPInter mature

microRNAs (13):
mmu-miR-128-3p, mmu-miR-291b-3p, mmu-miR-143-3p, mmu-miR-223-3p, mmu-miR-107-3p, mmu-miR-3470b, mmu-miR-214-3p, mmu-miR-224-5p, mmu-miR-103-3p, mmu-miR-664-3p, mmu-miR-1933-3p, mmu-miR-1966-5p, mmu-miR-1906
